Organism: Homo sapiens
Source: MSigDB 2026.2.Hs, GO molecular function

Members (6):
B3GNT3, B3GNT2, B3GNT7, B3GNT4, B4GAT1, B3GNT8

Set: GOMF_N_ACETYLLACTOSAMINIDE_BETA_1_3_N_ACETYLGLUCOSAMINYLTRANSFERASE_ACTIVITY
N-acetyllactosaminide beta-1,3-N-acetylglucosaminyltransferase activity
Exact source: GO:0008532
